Organism: Homo sapiens
Source: Rat Genome Database disease ontology annotations
Evidence codes: EXP inferred from experiment; IAGP association of genotype and phenotype; IEP expression pattern

Genes annotated directly (6):
- GSR (glutathione-disulfide reductase): treatment, IEP PMID:20692194
- HBA1 (hemoglobin subunit alpha 1): EXP from CTD PMID:2833478; IAGP from ClinVar; IAGP from OMIM; 2 more
- HBA2 (hemoglobin subunit alpha 2): EXP from CTD; IAGP from OMIM; IAGP from ClinVar PMID:11410420; 4 more
- HBB (hemoglobin subunit beta): EXP from CTD PMID:5420592; IAGP from ClinVar; IAGP from OMIM; 15 more
- LOC106099062: IAGP from ClinVar PMID:11939510
- LOC107133510: IAGP from ClinVar PMID:11939510

Disease: Heinz body anemia
A congenital nonspherocytic hemolytic anemia characterized by nonspherocytic hemolytic anemia of Dacie type I with Heinz bodies seen in erythrocytes after splenectomy that has material basis in heterozygous mutation in the HBA1, HBA2 or HBB genes on chromosome 11p15.4, 16p13.3, and 16p13.3, respectively.
Identifier: DOID:0111363
Synonyms: Heinz Body Anemias; Heinz Body Hemolytic Anemia
Parent terms: is a autosomal dominant disease; is a congenital nonspherocytic hemolytic anemia
